Organism: Homo sapiens
Source: Harmonizome
Sets of proteins targeted by drugs by data aggregation

COMPOUND B [PMID:18477808]: FFAR1
SR12813: NR1I2
  An organic phosphonate that is the tetraethyl ester of [2-(3,5-di-tert-butyl-4-hydroxyphenyl)ethene-1,1-diyl]bis(phosphonic acid). (Chemical Entities of Biological Interest Ontology, CHEBI_77317)
COMPOUND 20 [PMID: 23692593]: KLK3
[3H] CORTISOL: NR3C2
[LEU14]BOMBESIN: GRPR
TAK-828F: RORC
COMPOUND 15A [PMID: 22464687]: FDFT1
BMS-986172: MOGAT2
ST-1505: S1PR1, HRH3
DAS-431 IV: DRD1
SGC-CK1Γ-1: CSNK1G3, CSNK1G1, CSNK1G2
PSEUDOEPHEDRINE SULFATE: SLC6A2
JNJ-46281222: GRM2
CAPROMORELIN: GHSR
ZICONOTIDE ACETATE: CACNA1B
[PHE23]PTH-(1-34) (HUMAN): PTH2R, PTH1R
DRF-10945: PPARA
DIPHENYLPYRALINE: HRH1, CYP2D6
TNP-ATP: P2RX1, P2RX3
  A sprioketal resulting from the formal condensation of the 2'- and 3'- hydroxy groups of ATP with picric acid. (Chemical Entities of Biological Interest Ontology, CHEBI_50104)
[3H]TIOTROPIUM: CHRM2, CHRM3
MK-7622: CHRM1
COMPOUND 11 [PMID: 29442501]: PRTN3
ANTI-PKN3 SIRNA ATU027: PKN3
2-O-ETHYL-PAF C-16: PTAFR
CIS-EPOXYSUCCINIC ACID: SUCNR1
BICIFADINE: SLC6A4, SLC6A2, SLC6A3
L-161,982 (EP4A): PTGER4
ICI198615: CYSLTR2, CYSLTR1
FUMAGILLIN: NFE2L2
  A meroterpenoid resulting from the formal condensation of the hydroxy group of fumagillol with the carboxylic acid group of (all-E)-deca-2,4,6,8-tetraenedioic acid. Originally isolated from the fungus Aspergillus fumigatus, it is used for the control of Nosema infection in honey bees. (Chemical Entities of Biological Interest Ontology, CHEBI_48635)
IPRATROPIUM: CYP2C9, CYP1A2, CYP2D6, CYP3A4
  A propanoate ester that has formula C20H30NO3. (Chemical Entities of Biological Interest Ontology, CHEBI_5956)

Collection: DGIdb Drug Targets 2026
